# negative regulation of RIG-I signaling pathway

Organism: Caenorhabditis elegans
Source: Gene Ontology annotations
Aspect: biological process
Evidence codes: IEA electronic annotation

Any process that stops, prevents, or reduces the frequency, rate or extent of the RIG-I signaling pathway.

Genes annotated directly (1):
- K07B1.7 (G-patch domain-containing protein): involved in, IEA

Identifier: GO:0039536
Synonyms: negative regulation of DDX58 signaling pathway; negative regulation of retinoic acid inducible gene I signaling pathway; negative regulation of RIG-I signalling pathway
Parent terms: is a negative regulation of cytoplasmic pattern recognition receptor signaling pathway; is a regulation of RIG-I signaling pathway
Regulates: negatively regulates RIG-I signaling pathway
